# glutaminyl-tRNAgln biosynthesis via transamidation

Organism: Homo sapiens
Source: Biocyc, Enrichment Map gene sets

Genes (3):
ASNS, GLS, GLS2

Identifier: PWY-5921
